Gene set: Rheumatic Fever
Species: Homo sapiens
Database: Enrichr library DisGeNET
Set type: genes associated with a disease
Resource: https://www.disgenet.org

Genes (62):
AGFG1, ATM, BCR, BMI1, CBX7, CDK4, CDK5RAP3, CDKN2A, CDKN2B, COMMD3-BMI1, CRH, DMP1, FCGR2A, FCGR3B, FCN2, FOXM1, GALNS, GAST, GC, HARS1, HARS2, HLA-A, HLA-DQA1, HLA-DQB1, HLA-DRB1,
HT, HUWE1, ICAM1, IDH1, IGF1R, IGFBP2, IL1B, IL1RN, IL2RG, LINC01194, MBL2, MDM2, MUC1, MYOM2, NOTCH1, NPM1, PAGR1, PARP1, PTEN, RARB, RASSF1, RBM45, RUNX1, RUNX1T1, SHH,
TBX2, TBX3, TCHP, TGFB1, TLR2, TNF, TP53, TRBV20OR9-2, TSC1, TWIST1, VEGFA, WDTC1
